Compound: 2-IODOACETAMIDE
Species: Homo sapiens
Database: DGIdb

Targets (14):
- CYP3A4 (cytochrome P450 family 3 subfamily A member 4): DTC
- RGS4 (regulator of G protein signaling 4): DTC
- THPO (thrombopoietin): DTC
- KAT2A (lysine acetyltransferase 2A): DTC
- KDM4E (lysine demethylase 4E): DTC
- USP2 (ubiquitin specific peptidase 2): DTC
- ALDH1A1 (aldehyde dehydrogenase 1 family member A1): DTC
- GLA (galactosidase alpha): DTC
- EHMT2 (euchromatic histone lysine methyltransferase 2): DTC
- ALOX15 (arachidonate 15-lipoxygenase): DTC
- TP53 (tumor protein p53): DTC
- HSD17B10 (hydroxysteroid 17-beta dehydrogenase 10): DTC
- VDR (vitamin D receptor): DTC
- MPHOSPH8 (M-phase phosphoprotein 8): DTC
